Organism: Homo sapiens
Source: DisGeNET, all sources
Class: Congenital Abnormality

Score 0.3 or more (2):
FLNA, MAP3K7

Score below 0.1, mostly text-mined (26):
- SAT2 (spermidine/spermine N1-acetyltransferase family member 2)
- IFNG (interferon gamma)
- IL2 (interleukin 2)
- FSHMD1A (facioscapulohumeral muscular dystrophy 1A)
- SEA (S13 erythroblastosis (avian) oncogene homolog)
- SLC38A2 (solute carrier family 38 member 2)
- ANXA13 (annexin A13)
- CAV2 (caveolin 2)
- IL4 (interleukin 4)
- IL6 (interleukin 6)
- IL10 (interleukin 10)
- ITGB6 (integrin subunit beta 6)
- PCNT (pericentrin)
- PPIA (peptidylprolyl isomerase A)
- RTN1 (reticulon 1)
- CCL20 (C-C motif chemokine ligand 20)
- ST3GAL4 (ST3 beta-galactoside alpha-2,3-sialyltransferase 4)
- TACR2 (tachykinin receptor 2)
- FOSL1 (FOS like 1, AP-1 transcription factor subunit)
- ZFYVE9 (zinc finger FYVE-type containing 9)
- G3BP1 (G3BP stress granule assembly factor 1)
- DCTN3 (dynactin subunit 3)
- RTN4 (reticulon 4)
- IL21 (interleukin 21)
- SPECC1 (sperm antigen with calponin homology and coiled-coil domains 1)
- MIR1307 (microRNA 1307)

Disease: FRONTOMETAPHYSEAL DYSPLASIA 1
UMLS: C4281559
